Organism: Homo sapiens
Source: miEAA, GO Annotations indirect mature

microRNAs (257):
hsa-miR-203b-3p, hsa-miR-1226-5p, hsa-miR-6773-3p, hsa-miR-4452, hsa-miR-30a-5p, hsa-miR-3646, hsa-miR-342-5p, hsa-miR-6892-5p, hsa-miR-4441, hsa-miR-4475, hsa-miR-6749-3p, hsa-miR-6799-5p, hsa-miR-6757-3p, hsa-miR-6807-5p, hsa-miR-181d-5p, hsa-miR-103a-3p, hsa-miR-877-3p, hsa-miR-6763-5p, hsa-miR-939-5p, hsa-miR-6838-5p, hsa-miR-18b-5p, hsa-miR-4287, hsa-miR-92a-3p, hsa-miR-301a-3p, hsa-miR-3175,
hsa-miR-3688-5p, hsa-miR-6834-5p, hsa-miR-1343-5p, hsa-miR-486-5p, hsa-miR-6079, hsa-miR-125a-5p, hsa-miR-6754-5p, hsa-miR-3615, hsa-miR-520e-3p, hsa-miR-500b-3p, hsa-miR-7110-5p, hsa-miR-588, hsa-miR-4743-3p, hsa-miR-486-3p, hsa-miR-8069, hsa-miR-5093, hsa-miR-6864-3p, hsa-miR-937-5p, hsa-miR-211-3p, hsa-miR-6717-5p, hsa-miR-302a-3p, hsa-miR-6825-5p, hsa-miR-4756-5p, hsa-miR-130b-3p, hsa-miR-129-5p,
hsa-miR-520d-3p, hsa-miR-6792-3p, hsa-miR-302b-3p, hsa-miR-3619-5p, hsa-miR-8081, hsa-miR-302e, hsa-miR-26b-5p, hsa-miR-3179, hsa-miR-1238-3p, hsa-miR-4270, hsa-miR-583, hsa-miR-627-5p, hsa-miR-128-3p, hsa-miR-6842-5p, hsa-miR-181c-5p, hsa-miR-30e-5p, hsa-miR-4677-3p, hsa-miR-452-3p, hsa-miR-519b-3p, hsa-miR-145-5p, hsa-miR-541-5p, hsa-miR-4635, hsa-miR-761, hsa-miR-4307, hsa-miR-548au-3p,
hsa-miR-3185, hsa-miR-3664-5p, hsa-miR-21-5p, hsa-miR-3689d, hsa-miR-10b-5p, hsa-miR-4735-3p, hsa-miR-5584-5p, hsa-miR-195-5p, hsa-miR-3672, hsa-miR-3618, hsa-miR-3666, hsa-miR-4643, hsa-miR-3663-5p, hsa-miR-4510, hsa-miR-4496, hsa-miR-488-3p, hsa-miR-9500, hsa-miR-137-3p, hsa-miR-214-3p, hsa-miR-5195-3p, hsa-miR-454-3p, hsa-miR-34c-3p, hsa-miR-497-5p, hsa-miR-181a-5p, hsa-miR-651-3p,
hsa-miR-335-5p, hsa-miR-8060, hsa-miR-6883-5p, hsa-miR-4494, hsa-miR-371a-3p, hsa-miR-1256, hsa-miR-27b-5p, hsa-miR-545-5p, hsa-miR-3153, hsa-miR-320a-3p, hsa-miR-132-3p, hsa-miR-432-5p, hsa-miR-520a-3p, hsa-miR-7108-5p, hsa-miR-6129, hsa-miR-6732-5p, hsa-miR-16-5p, hsa-miR-3925-3p, hsa-miR-6790-3p, hsa-miR-6828-5p, hsa-miR-25-3p, hsa-miR-6797-5p, hsa-miR-6134, hsa-miR-4679, hsa-miR-200a-3p,
hsa-miR-512-5p, hsa-miR-372-3p, hsa-miR-6851-5p, hsa-miR-4761-3p, hsa-miR-4776-5p, hsa-miR-6130, hsa-miR-8053, hsa-miR-6794-3p, hsa-miR-4701-5p, hsa-miR-30d-5p, hsa-miR-449b-5p, hsa-miR-7850-5p, hsa-miR-141-3p, hsa-miR-4672, hsa-miR-7854-3p, hsa-miR-3616-3p, hsa-miR-4484, hsa-miR-4652-3p, hsa-miR-466, hsa-miR-7158-3p, hsa-miR-3941, hsa-miR-92a-2-5p, hsa-miR-670-3p, hsa-miR-3187-3p, hsa-miR-4294,
hsa-miR-4645-5p, hsa-miR-6833-3p, hsa-miR-4688, hsa-miR-3529-3p, hsa-miR-376c-3p, hsa-miR-519a-3p, hsa-miR-6733-5p, hsa-miR-1321, hsa-miR-107, hsa-miR-548c-3p, hsa-miR-7152-5p, hsa-miR-3150a-3p, hsa-miR-4789-3p, hsa-miR-664a-3p, hsa-miR-3619-3p, hsa-miR-30c-5p, hsa-miR-6165, hsa-miR-15b-5p, hsa-miR-4721, hsa-miR-324-3p, hsa-miR-149-3p, hsa-miR-3120-3p, hsa-miR-6785-5p, hsa-miR-4728-5p, hsa-miR-181b-5p,
hsa-miR-4739, hsa-miR-4499, hsa-miR-671-5p, hsa-miR-4694-3p, hsa-miR-4435, hsa-miR-130a-3p, hsa-miR-1249-5p, hsa-miR-4258, hsa-miR-183-3p, hsa-miR-424-5p, hsa-miR-4271, hsa-miR-139-5p, hsa-miR-1183, hsa-miR-4639-3p, hsa-miR-30b-5p, hsa-miR-218-5p, hsa-miR-302c-3p, hsa-miR-4668-5p, hsa-miR-448, hsa-miR-4673, hsa-miR-4289, hsa-miR-34c-5p, hsa-miR-15a-5p, hsa-miR-6743-5p, hsa-miR-520c-3p,
hsa-miR-449a, hsa-miR-5689, hsa-miR-3154, hsa-miR-373-3p, hsa-miR-491-5p, hsa-miR-3662, hsa-miR-888-3p, hsa-miR-6873-3p, hsa-miR-4729, hsa-miR-18a-5p, hsa-miR-519c-3p, hsa-miR-891a-3p, hsa-miR-4773, hsa-miR-6739-5p, hsa-miR-505-3p, hsa-miR-3074-5p, hsa-miR-4295, hsa-miR-4664-5p, hsa-miR-4427, hsa-miR-6821-3p, hsa-miR-8055, hsa-miR-4262, hsa-miR-483-3p, hsa-miR-4477a, hsa-let-7b-5p,
hsa-miR-2392, hsa-miR-520b-3p, hsa-miR-215-3p, hsa-miR-4495, hsa-miR-548g-3p, hsa-miR-4768-5p, hsa-miR-1304-3p, hsa-miR-301b-3p, hsa-miR-34a-5p, hsa-miR-6752-5p, hsa-miR-26a-5p, hsa-miR-6734-5p, hsa-miR-6133, hsa-miR-4755-3p, hsa-miR-6127, hsa-miR-2681-5p, hsa-miR-6131, hsa-miR-5702, hsa-miR-548s, hsa-miR-219b-3p, hsa-miR-4474-3p, hsa-miR-219a-2-3p, hsa-miR-6855-3p, hsa-miR-4691-5p, hsa-miR-526b-5p,
hsa-miR-636, hsa-miR-3140-5p, hsa-miR-4423-3p, hsa-miR-4694-5p, hsa-miR-548as-3p, hsa-miR-4513, hsa-miR-302d-3p

microRNA set: regulation of Rac protein signal transduction (GO:0035020)
